# atrial cardiac muscle cell to AV node cell communication (GO:0086066)

Organism: Mus musculus
Source: miEAA, GO Annotations indirect mature

microRNAs (13):
mmu-miR-149-5p, mmu-miR-15a-5p, mmu-miR-223-3p, mmu-miR-26a-5p, mmu-miR-324-3p, mmu-miR-34b-5p, mmu-miR-425-5p, mmu-miR-466d-5p, mmu-miR-466i-5p, mmu-miR-466k, mmu-miR-466l-5p, mmu-miR-541-5p, mmu-miR-9-5p
